Gene set: apicolateral plasma membrane
Species: Homo sapiens
Database: Harmonizome dataset COMPARTMENTS Curated Protein Localization Evidence Scores
Description: The apical end of the lateral plasma membrane of epithelial cells. (Gene Ontology, GO_0016327)
Set type: cellular component
Association: protein-cellular component associations by integrating evidence from manual literature curation
Measurement: association by literature curation

Genes (12):
- CXADR (CXADR cell adhesion molecule)
- MPDZ (multiple PDZ domain crumbs cell polarity complex component)
- NEDD4 (NEDD4 E3 ubiquitin protein ligase)
- MTCL1 (microtubule crosslinking factor 1)
- FZD6 (frizzled class receptor 6)
- JUP (junction plakoglobin)
- TJP1 (tight junction protein 1)
- CLDN4 (claudin 4)
- TMEM114 (transmembrane protein 114)
- PALM (paralemmin)
- OCLN (occludin)
- PRICKLE2 (prickle planar cell polarity protein 2)
